Transcription factor: GSC2 (goosecoid homeobox 2)
Species: Homo sapiens
Database: ChEA3 tissue library, ovary
Content: genes co-expressed with the factor in samples of this tissue

Co-expressed genes (300):
CT83, RP11-758I14.2, OR1E3, MTCO2P20, RP11-775L16.1, CTD-2319I12.9, SPINK6, CCDC166, RP11-339F13.2, RP11-779O18.2, IFNA11P, METTL15P3, TRIM40, CTD-2319I12.3, MAGEB3, MTCO1P20, RP4-680D5.4, RP11-342M1.6, RP11-559N14.6, MTCO3P20, AC114814.2, RP11-1K3.1, PDLIM1P2, KRT43P, RP11-451H23.2,
SLC6A19, CTC-295J13.3, YBX1P5, CCNB1IP1P1, KRT34, KRT71, IFNA22P, RP11-641A6.5, OR10N1P, AC004231.7, TBC1D3P6, AC016831.6, RP11-248E9.7, AC064853.3, GLP2R, IL20, KRT128P, GTF2F2P2, KRT90P, FGFR3P1, AK3P4, GSG1L2, TMEM235, NPAS4, AP006288.1,
IFNA2, KRT82, SEPHS2P1, SNX33P1, TMEM247, RP11-153F5.2, CTNNA1P1, KRT17, IMMP1LP2, RP1-172B20.6, KRT89P, AC140725.8, BTF3P7, IFNA12P, RP11-564A8.8, SNAPC5P1, IGLL4P, TMT1AP1, SNRPCP1, OR5M14P, IFIT1B, KRT85, AC073621.2, SALL4P1, FRG2FP,
CGA, PCSK9, IL17B, LACTBL1, RP11-94D20.1, PPP1R10P1, RP11-332P22.2, KRT73, AC016831.5, XRCC6P1, MC5R, DCAF13P2, OSBPL5, TSEN15P1, RP11-641A6.8, ZNF861P, KB-1042C11.1, ALPK2, COX6CP18, HAUS6P2, SSTR1, UBQLN1P1, CLEC20A, GALNT2, AC008746.10,
OR5S1P, CD55, OR10AH1P, MAGEB2, SSU72P6, CBLL2, RP11-226F19.1, SLC25A20P1, RPS7P2, CHRNA10, RP1-144F13.4, FNDC3CP, CT62, TRIM10, RP11-178C3.1, ALPI, COX4I1P1, CIR1P3, RP11-431K24.2, DKKL1P1, XXBAC-BPG111L9.11, RP11-456N14.6, KRT127P, NDUFA5P8, AC026954.6,
MT4, RP4-743O11.1, GPR62, OR10S1, TULP2, PAGE1, OR8D4, RP11-407N17.2, RP11-5P18.11, CEACAMP3, IL20RB, KRT86, KRT31, CTD-2165H16.3, DNAJB3P, RP11-227H4.1, RP11-20B24.3, RPL21P13, NANOGP6, AC016831.3, BEST2, RP11-977G19.10, PRSS56, RP11-1259L22.2, RNASE13,
RP11-697E2.6, RP11-113D6.3, SPDYE19P, CYP4F10P, KRTAP12-1, KRT125P, RP11-326C3.4, SYCN, TFAMP1, TMPOP1, SH2D2A, EPHA2, AL591704.9, RPL7AP3, OR6M3P, RP3-419C19.2, ADAM5, ADAMTSL4, MAGEA3, KRT18P17, CTB-186H2.2, EPGN, RRM1, GAPDHP48, DDX18P6,
RP11-156P1.2, CA9, DNAI2, CHCHD2P4, UQCRBP3, RP11-561C5.7, RP11-779O18.4, OTUD1, KLF1, NIP7P1, MAGEA1, KLF17, IFNA5, MFSD12, RP4-663N10.2, MAGEA6, RP3-419C19.3, MCTP2, RP11-203F10.1, HCG19P, RP11-479A21.1, RRM2P2, RP4-800O15.3, CTAG2, TBC1D3P5,
DUTP5, OSBP2, RP11-1081L13.3, AOC2, C20orf141, CTC-479C5.6, BECN1P2, RP11-298A10.2, CTD-2516K3.3, RP11-348M3.6, CSHL1, RP11-434D2.8, PGBD4P3, CRIPTOP2, RP11-462B18.3, AC063976.1, KRT75, KRTAP10-7, CD274, RP3-339A18.3, C1QTNF6, Z84721.4, CTD-2200P10.1, MSGN1, RFPL4B,
LL22NC03-80A10.11, RP11-278L15.3, MRPS16P3, CTB-52I2.3, RGS2, BMP2, DBIL5P, RP11-528A4.3, IGFL1P2, C10orf90, RP1-32I10.11, CTC-311G1.2, LL0XNC01-39B3.1, SRP9P1, KCND1, RP11-5P18.3, FBP2P1, SPPL2C, IFNWP2, RP11-95P2.4, SMOC1, AP001331.1, SUPT20HL1, RPL12P37, HMG20B,
RAET1G, RASD2, RP11-10G15.4, RP11-849F2.7, MYPN, GKN1, IFNWP18, RFPL4AP3, MMD2, GH2, RP1-261G23.4, IFNA13, ASCL5, RP1-37N7.7, GOT2P1, ZSCAN10, HMGN1P3, NDUFA3P6, RP11-345P4.11, OR11M1P, RP4-560B9.5, RPS20P23, RP1-273P12.1, PSCA, TEX46,
VN2R9P, CTD-2350C19.5, MRGPRX3, HNRNPMP2, OR2AI1P, CABP2, CTD-2262B20.1, KHSRPP1, RP11-350D17.3, RP11-959F10.5, RP1-102E24.9, VN1R65P, MT-ND4L, RP11-402P6.2, ZNF90P2, KRT78, CPS1, CKAP2P1, AC090505.5, RP11-793H13.12, CTD-2568A17.1, SSU72L4, SEC61G, HSPE1P24, TAS2R41
